Organism: Mus musculus (genes given as human orthologs)
Source: Harmonizome dataset MPO Gene-Phenotype Associations
Set type: phenotype
Association: gene-phenotype associations from phenotyping studies of knockout mice
Measurement: association by various assays depending on phenotype

Genes (236):
MAP4K3 IFNGR1 IL1R1 TNFRSF1B PTGER4 TREX1 GHRH SELP ZAP70 KIT TNFRSF1A DUSP10 VWF CLEC4E IL17C SYT7 IL27RA PLA2G4A CNTF CD276 SIT1 NFKB1 FFAR2 MAPK3 PTPRC
MPO CFP E2F2 STAT6 SPN FCGR3A PLAU SYVN1 BHLHE40 IL2 INS C1QTNF3 NFIL3 REL IL23R F2RL1 CD4 IL17F IL13 ASH1L BMX PDCD1LG2 IL2RB MOG CXCL10
CD300LF FAS HLA-DQB1 FOXP3 ICA1 ARID5A TLR5 DNASE1 PLCG2 BTK GHRHR TLR4 TNIP1 CD19 PGLYRP2 RNF128 ICOS HR CD38 HLA-DMA ZC3H12D C3 ALOX5AP VDR CBLB
TNFSF10 MTUS1 SHCBP1 MERTK BTLA PTGS2 CFB GHR CCR6 TYK2 FPR2 TNFSF4 B2M HLA-E PTPRZ1 TYROBP ECM1 TBC1D10C IL1B GADD45B STAT4 IL17A IL4 TNFSF15 F2
STK17B SELL CDKN1A PIK3CD NOD2 CD200 IGHM CIITA NLRP10 TSC22D3 SKAP2 TIGIT CTSV MMP9 MBP ENTPD7 MR1 PTPRN CTSS IL21 POLB IL25 RASGRP4 PRKCQ CD40LG
HRH3 LGALS1 BATF CD74 IL23A MTA2 EPHB6 APOE CD247 C3AR1 RASGRP1 LTA PDCD1 CORO1A NGFR CXCR2 CD55 MMP2 PGAP3 LAT CSF2 IL21R CD1D DUSP1 LGALS9B
TNFSF13 AIRE SCARF1 FYN PGLYRP1 IFNB1 VTCN1 CLEC4D IFNG NR3C1 MUC19 NFKBIB IRF1 CTSB SLC5A2 CCR1 E2F1 ACAN GPSM3 BCL2L1 SOCS3 NINJ1 PPARG CD274 FCGR2A
MT-ND2 ADAMTS5 IL9R KSR1 ADAM8 CYTL1 CD44 TUSC2 IFNGR2 IL27 TRAF3IP2 ALOX5 RFTN1 CCR7 IL17RC FCER1G MIR140 CD5 NDST2 PIK3CG ACKR4 PTGS1 SPP1 NFE2L2 NOS2
CRH CD69 MAP4K1 PECAM1 TBX21 ITGAX FCGR1A TLR9 CD86 PRF1 CCR2 CLEC5A SOD3 USP25 PDCD4 IRAK1 CX3CR1 HCST LTB4R CCL13 IL6ST TPSAB1 IL6 FCGR2B LTB4R2
FASLG CCR8 DUSP2 BCL2L11 LYN MYD88 AIF1 TNF MPG LEPR CD28

Set: altered susceptibility to autoimmune disorder
a change in the likelihood that an organism will develop disease characterized by production of antibodies that react with host tissues or immune effector cells that are autoreactive to endogenous peptides (Mammalian Phenotype Ontology, MP_0002425)
Link: http://www.informatics.jax.org/searches/Phat.cgi?id=MP:0002425
